Organism: Drosophila melanogaster
Source: singleCellBase
Tissue: Eye

Markers, PMID 32431014 (10):
CG11426, CG15203, CG15209, CG32032, Drgx, Gabat, Lapsvn, Lsd-1, repo, sens-2

Cell type: Glial cells, Eye
Papers: Identification of genomic enhancers through spatial integration of single-cell transcriptomics and epigenomics
